gga-miR-30e-5p
Gallus gallus, miRDB v6.0

Method: targets predicted by MirTarget, scored from 50 to 100; a score above 80 is most likely real

Predicted targets, score 80 to 90 (238):
SH3BGRL, F2R, HMG20A, DEPDC1, INO80D, LY86, PTPN13, SEC61A2, GPR180, CACYBP, MYO16, MAP3K13, FA2H, ATP2B1, ESYT3, ATRN, ZBTB18, ATL2, MIEF2, LOC101748521, SGCD, ATAD2B, PTP4A1, B4GALT6, PARVB,
RAB8A, SCN8A, NALCN, GXYLT1, AIDA, RXFP1, CERT1, KCNQ5, NF1, PNPLA3, SIX1, RAB23, HOXA1, NUFIP2, PPID, CSNK1A1, MIER2, SEMA3A, LGR5, UBE2D3, UBE2V2, SLC25A25, MAML1, PRPF40A, TMEFF1,
NABP1, DCUN1D4, CEP19, MOB4, PARK2, FAM110B, SNAP47, ESM1, BTBD10, NUS1, RABGAP1, HSPD1, FBXL17, SEMA6B, PLXNA2, DGKQ, PJA2, SACK1B, GLCE, LSM14B, ASXL3, ASPA, QKI, LATS2, CCDC88A,
CACHD1, EED, SOCS3, CDCP1, SAMD8, RNF14, ZBTB10, ARHGEF6, AKT1, SEPTIN4, ARHGEF3, NAV3, RNF114, ATP2A2, CARS, SH2B3, PTPN2, YTHDF2, PTPDC1, LRRC8D, SALL4, POLR3G, UBN2, PDSS1, KLHL32,
TRIO, CACNB2, PLCXD3, SIK3, SUPT3H, GPATCH11, PARG, BOD1, TMEM47, SEMA6D, SOX3, LOC107051846, SOX13, SERAC1, ZNF592, RFX7, LOC427933, PDCD10, BORA, SOS1, RASEF, CEP112, PAWR, SLC35F3, CEP170B,
WDR44, EPHA10, SMAP1, AACS, TMCO3, TMOD2, DCLRE1A, SACK1F, LONRF1, TENM1, ZNF365, SSH2, PGRMC1, TMEM41B, AGR2, SLC18A2, RHOG2, TAOK1, GLCCI1, RAP2A, MTMR8, SHISA2, RAPGEF2, SYP, HMGB3,
ADGRA2, RGS9BP, WIPF1, TYR, IL1RAPL2, SLIT1, PLCH1, FUCA2, PHACTR2, STIL, SATB1, PIP4K2B, MFSD6, NR3C1, SOX30, CAPN5, GRB10, STK10, PDCD5, TRIM2, FAM46D, BNC2, RIT1, CBX7, KLF9,
NTRK2, SPATA6, ALG1, AQP3, G3BP2, NR6A1, LOC100857197, A1CF, SLC35A3, KLF13, TXNDC5, MTMR9, MICU2, PCDH17, DDX11, INPP5F, MEX3D, IP6K3, GALNT2, YPEL2, TRIM23, NCBP2, DZIP1, RNF220, PTPRM,
RAP1B, VPS26B, FOXO6, SNAI2, ARL6IP5, ZMYND8, RCOR1, BCOR, MAPK1IP1L, MTTP, ELMOD2, CAPN7, RHBDD2, SLCO5A1, ARID4B, GABRA1, EPC2, PUS7L, OGN, TLL2, ELOVL5, THRB, RBFOX1, DNAJC13, PANK3,
EPG5, PUS10, ALG10, DLG5, PKNOX2, RASA2, NBN, TCFL5, RAI14, CETN2, RALYL, CYP1B1, TBL1XR1

Predicted targets, score 90 to 100 (247):
CBLB, KDM3A, CALD1, EML4, ZNF827, DENND4A, NDEL1, PNISR, SLC4A7, ESCO1, OTUD6A, GIGYF2, PPP1R12A, LRCH2, SGCB, SRP54, BICDL1, PGP, TMCC1, DESI2, WDR7, RORA, UBE3C, DDAH1, ROPN1L,
HBS1L, PLPPR4, KLHL20, SHOC2, ANKRD26, PRDM1, PDIA5, CAND1, IRF4, KLF10, SP4, KIAA0930, ABAT, CNOT9, RUNX3, BECN1, FNIP2, LHX8, ADGRA3, RHOB, CAPZA1, RRAD, ZCCHC2, ADCY7, PSMD5,
PIP4K2A, SLC1A2, CLOCK, SSBP2, FAM199X, FST, SLC30A4, DLL4, NAALADL2, ABRACL, SETD5, LRRC40, KLHL42, SLC35F4, FRZB, KLHL28, ZNF488, VAT1L, AMOTL2, SOCS1, THAP12, KIF3B, UBAC1, TNFRSF19, SCAMP4,
ZDHHC17, KCTD7, TRABD, CARF, LRRC17, LIN28B, CYRIA, YOD1, GATM, CHST1, CHKA, CHSY1, VRK1, ZCCHC24, TENM3, STOX2, GRHL1, STX2, NADK, FZD3, MAN1A2, PPARGC1A, CADM2, GPR160, CHL1,
WNT8A, SRSF7L, PLAGL2, GSKIP, GCLC, GALNT7, UBE2J1, LRP6, HDAC9, ARID4A, NAPEPLD, KSR1, NFATC3, STAC, ERG, ADAMTS6, LGI1, DCBLD1, PFN2, PPTC7, ZNRF1, ADRA1D, PPIP5K2, SPAST, CHD1,
SCN2A, ADAMTS5, RASGEF1B, GNG10, KMT2C, ANAPC10, HIC2, RASA1, RNF165, CCNK, NR5A2, MARCHF8, PRICKLE1, ITPK1, NT5C1B, TBC1D2B, GDNF, LANCL3, TM9SF2L, CCDC6, MAP3K7, PAXBP1, IRX4, PDE7A, PHTF2,
TAF4B, NCAM1, FIGN, FHIP2A, MIER3, RASD1, CD99L2, SNX16, CHD7, NDNF, ADGRD1, GLIPR2, NRG3, CSMD3, EDEM3, FAM91A1, SCN5A, EDNRA, BNC1, MAD2L1BP, STK17B, DLGAP4, REEP3, YAF2, EPB41L3,
RFX6, RTKN2, PROSER1, SCN3A, TFDP1, WWP1, PPP3CA, CPSF6, PAPOLB, GALNT1, SRD5A1, LARP1B, STIM2, NEIL3, CUL2, TRIL, SON, SETD7, CDC37L1, NT5E, ORAI2, TBC1D15, FGD6, CCNT2, DPYSL2,
ZNF521, PLXNC1, TWF1, PPP3R1, ATP6V1C1, MANEAL, MBNL3, GYG2, MARCHF1, APBA1, HCFC2, ATOSA, TTLL7, PCGF3, FAM124A, TENT5A, R3HDM1, MAST4, SEC23A, NR4A2, BRD10, ACTC1, TTPA, BNIP3L, TDG,
AP3S1, MMD, CRKL, PPP1R9A, ATVR1, SLC7A10, LARGE1, ZDHHC21, XPO1, LOC422106, NEDD4, ANKHD1, NRBF2, ARHGAP11B, ANKRD17, STK39, ADAMTS9, ZNF608, HSFX2, LNPK, C2CD2, GFPT2

Transcript models since retired from RefSeq, score 80 or more (325):
NM_001031236, NM_204265, XM_001234746, XM_003640497, XM_003640519, XM_003642990, XM_004935478, XM_004936566, XM_004936967, XM_004937533, XM_004937722, XM_004937723, XM_004937725, XM_004937731, XM_004938330, XM_004938794, XM_004939343, XM_004939868, XM_004941065, XM_004941182, XM_004941184, XM_004941185, XM_004941226, XM_004942276, XM_004942633,
XM_004943933, XM_004944723, XM_004945080, XM_004945308, XM_004945336, XM_004945338, XM_004945340, XM_004946673, XM_004946854, XM_004949695, XM_015274753, XM_015274758, XM_015275133, XM_015275134, XM_015275135, XM_015275136, XM_015275137, XM_015275138, XM_015275139, XM_015275703, XM_015275735, XM_015275736, XM_015275786, XM_015276054, XM_015276055,
XM_015276056, XM_015276060, XM_015276104, XM_015276174, XM_015276175, XM_015276370, XM_015276371, XM_015276499, XM_015276500, XM_015276501, XM_015276502, XM_015276503, XM_015276516, XM_015276517, XM_015276519, XM_015276553, XM_015276555, XM_015276556, XM_015276927, XM_015277387, XM_015277389, XM_015277581, XM_015278214, XM_015278243, XM_015278245,
XM_015278246, XM_015278247, XM_015278248, XM_015278249, XM_015278253, XM_015278254, XM_015278255, XM_015278496, XM_015278509, XM_015278639, XM_015278653, XM_015278887, XM_015278888, XM_015278889, XM_015279225, XM_015279525, XM_015280105, XM_015280187, XM_015280325, XM_015280667, XM_015281029, XM_015281040, XM_015281043, XM_015281048, XM_015281222,
XM_015281223, XM_015281224, XM_015281226, XM_015281227, XM_015281228, XM_015281229, XM_015281230, XM_015281323, XM_015281325, XM_015281326, XM_015281336, XM_015281338, XM_015281390, XM_015281400, XM_015281423, XM_015281424, XM_015281426, XM_015281427, XM_015281430, XM_015281573, XM_015281656, XM_015281657, XM_015281790, XM_015281920, XM_015281921,
XM_015282324, XM_015282485, XM_015282543, XM_015282565, XM_015282570, XM_015282582, XM_015282680, XM_015282682, XM_015282683, XM_015282684, XM_015282686, XM_015282763, XM_015282797, XM_015282800, XM_015282801, XM_015282802, XM_015282803, XM_015282804, XM_015282814, XM_015282815, XM_015283299, XM_015283791, XM_015283899, XM_015284051, XM_015284053,
XM_015284488, XM_015284677, XM_015284681, XM_015284829, XM_015284841, XM_015285083, XM_015285284, XM_015285293, XM_015285295, XM_015285296, XM_015285297, XM_015285321, XM_015285322, XM_015285323, XM_015285324, XM_015285325, XM_015285326, XM_015285327, XM_015285328, XM_015285438, XM_015285439, XM_015285697, XM_015286366, XM_015286586, XM_015286588,
XM_015287342, XM_015287343, XM_015287389, XM_015287456, XM_015287468, XM_015287771, XM_015287860, XM_015287861, XM_015287862, XM_015287863, XM_015287865, XM_015287866, XM_015287867, XM_015287868, XM_015287921, XM_015288379, XM_015288380, XM_015288381, XM_015288382, XM_015288384, XM_015288442, XM_015288602, XM_015288603, XM_015288652, XM_015288654,
XM_015288794, XM_015288799, XM_015288805, XM_015288813, XM_015288827, XM_015289356, XM_015289358, XM_015289393, XM_015289621, XM_015289630, XM_015289631, XM_015289633, XM_015289634, XM_015289635, XM_015289636, XM_015289907, XM_015289911, XM_015290127, XM_015290131, XM_015290132, XM_015290133, XM_015290134, XM_015290220, XM_015290229, XM_015290375,
XM_015290497, XM_015290619, XM_015290670, XM_015290878, XM_015290881, XM_015290999, XM_015291052, XM_015291057, XM_015291140, XM_015291665, XM_015291879, XM_015291898, XM_015291899, XM_015291900, XM_015291901, XM_015291902, XM_015291937, XM_015291940, XM_015291941, XM_015291942, XM_015291943, XM_015291944, XM_015291945, XM_015291947, XM_015291966,
XM_015291967, XM_015291975, XM_015292209, XM_015292210, XM_015292212, XM_015292214, XM_015292248, XM_015292523, XM_015292524, XM_015293158, XM_015293518, XM_015293519, XM_015293945, XM_015294032, XM_015294033, XM_015294110, XM_015294111, XM_015294113, XM_015294488, XM_015294492, XM_015294493, XM_015294568, XM_015294589, XM_015294593, XM_015294594,
XM_015294595, XM_015295709, XM_015295784, XM_015295785, XM_015295845, XM_015295846, XM_015296103, XM_015296290, XM_015296394, XM_015296458, XM_015296701, XM_015296702, XM_015297001, XM_015297011, XM_015297933, XM_015297934, XM_015297936, XM_015298033, XM_015298034, XM_015298035, XM_015298036, XM_015298037, XM_015298038, XM_015298040, XM_015298041,
XM_015298043, XM_015298118, XM_015299519, XM_015300012, XM_015300015, XM_015300016, XM_015300252, XM_015300256, XM_015301124, XM_413805, XM_415769, XM_415853, XM_416008, XM_416117, XM_417306, XM_418719, XM_418870, XM_419832, XM_419890, XM_420039, XM_420402, XM_421946, XM_422137, XM_422352, XM_422725
